# WAY-278421

Organism: Homo sapiens
Source: Probes & Drugs

Targets (7):
- ALDH1A1 (aldehyde dehydrogenase 1 family member A1): biochemical pActivity 4.6
- FFP: biochemical pActivity 5.3
- GAA (alpha glucosidase): biochemical pActivity 4.5
- HPGD (15-hydroxyprostaglandin dehydrogenase): biochemical pActivity 4.6
- HTT (huntingtin): biochemical pActivity 4.45
- KDM4E (lysine demethylase 4E): biochemical pActivity 4.5
- NPSR1 (neuropeptide S receptor 1): biochemical pActivity 4.9
